# DLX3 (distal-less homeobox 3)

Organism: Homo sapiens
Source: ChEA3 tissue library, liver
Content: genes co-expressed with the factor in samples of this tissue

Co-expressed genes (300):
LHX5 CBX2 L1CAM MYPN GRIN2D NPY4R2 LMO1 AE000658.25 KRT81 STXBP1 RP11-546B8.6 MPP2 CDK5R2 WNT6 NPY4R SMIM45 RIMS4 CDKN2A AVPR2 HOXC5 RP11-350O14.18 DMRTA2 CHRNA9 BASP1 TCOF1
GABRQ PRPF8 RABL6 RP11-428O23.1 RRP1B PLCD3 SHISAL1 GNG13 GBX2 NONO HR GPR156 KRT9 FOXM1 NMNAT2 MGAT5B TKT AKR1B1 SIX2 RPL8 NCOR2 SF3A1 FIBCD1 TLX3 CAD
FOXO6 QSOX2 PDGFRB PAX4 USP5 YBX1 JPH3 DCAF13P2 CRYBA2 NACC1 TMEM250 ARHGAP39 KIAA0319 CITED1 DLX4 PRRC2B ANKRD13B RSPH4A NUP188 RAD21 ZMYND19 ANKRD63 SLC7A5 HOXC6 RP11-31H15.2
RCC2 TLE2 CYCSP6 AK4P3 LARP1 CDC25B CTD-2161E19.1 DDX23 NUP210 RAD51L3-RFFL ADGRL1 HNRNPAB ADCY3 CIZ1 GCN1 POLR2A C1QTNF6 PWP2 BCAR3 NOP2 PRRC2A DPY19L2P5 MAML1 ELF4 HCN2
PDXK AC024162.2 SH3GL2 HOXC9 CDKN2B PITX1 HOXC13 NKAIN1P1 UGT1A7 KIF7 CCDC77 RHOV LDHB MYO10 NELFB PTBP1 SENP3 PTPRU NEUROG2 ULK1 FNDC10 CH507-42P11.8 RP11-666O2.4 ZNF385A LAS1L
BRPF1 PSMC3IP MNX1 LRFN4 TULP3 SPINK6 GALNT6 WBP11 TWNK PSAP FOXL2 ALPG PFKM RP11-554D14.4 CLCA2 PRSS21 STIP1 KMT5AP1 TEAD4 IGFL1P1 MYBBP1A CDC6 ENTR1 NDOR1 PFAS
CHAF1A SLC6A6 DPYSL5 EIF5A PPP1R26 HCFC1 A4GALT AC090094.1 PELP1 GEMIN4 SPINDOC HMGXB3 CDR2L GSG1L2 PHF19 TINCR KCNJ12 GDF1 RP11-241M13.2 GATA2 TRIM28 AMTN NSUN2 PRKX OXCT1
PXN ABL1 LAMA5 GPRIN1 SNAPC4 RP11-849F2.7 MICALL1 RBM15B DHX37 SNRPCP1 RP11-434D2.9 EFTUD2 NLGN3 LYPD3 KIAA1549 SEC16A KHSRP LRP8 SNRNP200 CHD3 LLNLR-271C9.1 PGAM5 PRDM12 CDK16 ADGRB2
RP11-718M20.5 ATP13A1 RRP1 PODXL2 BARHL1 TSSK5P PKN3 ANP32A HOXC10 HEXIM1 NME2 CH17-8C20.4 NT5C1A YBX3 SETD1A ASPNAT RP11-12A20.4 FBXL16 HDAC1 PFN1 EHMT2 CAMSAP1 SLC6A7 EXOSC2 AC073415.2
LRRC26 RP5-860F19.8 N4BP3 SETD1B FXR2 CHAF1B TRIM16L LY6K RP1-85D24.1 DHX30 GNAS TSR1 KSR1 ASTN1 FLYWCH2 CTD-2571E19.3 KLHDC7B PTPRS HNRNPM COL6A4P1 CD24P2 MTA1 ISL2 PPM1G MSLNL
WDR4 M6PR PIK3C2B SH3PXD2B FGD1 MRC2 DLX1 RP11-989E6.11 ABCF1 PKM PSMD3 CALHM3 GNAI2P2 GATAD2A DROSHA CERS1 PLCB3 CCT7 WRAP53 NCAPD2 CCT5 CTD-2135J3.4 MCIDAS HNRNPA0 EIF3B
RP1-290F12.3 FOXE1 TNNT1 KRT7 RTL6 POLD1 LMNB2 GTF2IRD1 CHERP UHRF1 GNAT3 MED12 SLC38A1 PLEC DDX39BP2 ARFGAP1 FOXK1 CHD8 ATP1A3 ANAPC2 HOXB9 IRAK1 HAPLN2 BAG1 VARS1
